WIZ
Homo sapiens, miEAA, NPInter mature

microRNAs (5):
- hsa-miR-132-3p
- hsa-miR-142-3p
- hsa-miR-324-3p
- hsa-miR-493-3p
- hsa-miR-637
